# MPT_ABNORMAL_METASTATIC_POTENTIAL

Organism: Mus musculus
Source: MSigDB 2026.2.Mm, tumour phenotype ontology

altered likelihood of a tumor cell spreading from the site of the initial tumor formation and forming a secondary tumor at another site not directly connected with it

Members (57):
Jam3, Lyst, Hmgn1, Pten, Il1a, Atf3, Mgat5, Cst3, Ifngr1, Lepr, Il1b, Mcm3, Ifng, Fbln5, Fut7, Trp53, Cdkn2a, Fos, Rb1, Hic1, Tnfrsf10b, Tom1l2, Sell, Rnf19b, Smad3,
Id1, Pld1, Cd96, Msmb, Fasl, Anxa1, Braf, Apc, Cd226, Mmp9, Rhoj, Htatip2, E2f1, Itgal, Stat6, Cxcr2, Ccm2l, Lep, Ccdc80, Cdkn1a, Hcst, Tmem219, Epha2, Plau, Tpx2,
Il5ra, Stab2, Vegfd, Il5, Atf2, Nbeal2, Cybb

Exact source: MP:0000858
